GO term: postsynapse
Species: Sus scrofa
Database: Gene Ontology annotations
Description: The part of a synapse that is part of the post-synaptic cell.
Identifier: GO:0098794
Parent terms: is a cellular anatomical structure; part of synapse
Child terms with annotated genes: dendritic spine (87); postsynaptic membrane (221); postsynaptic endocytic zone (3); postsynaptic endosome (10); postsynaptic cytosol (13); postsynaptic cytoskeleton (10); postsynaptic specialization (232)
Aspect: cellular component
Further genes annotated only to more specific terms: 368
Evidence codes: IBA biological aspect of ancestor; IEA electronic annotation; ISS sequence or structural similarity

Genes annotated directly (3):
- ADGRB3 (adhesion G protein-coupled receptor B3): is active in, IBA | located in, IEA
- RAB3A (RAB3A, member RAS oncogene family): located in, IEA; ISS
- RGS7BP (regulator of G protein signaling 7 binding protein): is active in, IBA; IEA

Genes annotated directly: is active in, IEA (47):
- ICAM5 (intercellular adhesion molecule 5)
- PRKAR1B (protein kinase cAMP-dependent type I regulatory subunit beta)
- SRGAP3 (SLIT-ROBO Rho GTPase activating protein 3)
- ARHGEF15 (Rho guanine nucleotide exchange factor 15)
- INA (internexin neuronal intermediate filament protein alpha)
- DACT1 (dishevelled binding antagonist of beta catenin 1)
- DGKQ (diacylglycerol kinase theta)
- RAB17 (RAB17, member RAS oncogene family)
- ARPC2 (actin related protein 2/3 complex subunit 2)
- RHOA (ras homolog family member A)
- STX4 (syntaxin 4)
- KCTD8 (potassium channel tetramerization domain containing 8)
- PRKAR2B (protein kinase cAMP-dependent type II regulatory subunit beta)
- ATAD1 (ATPase family AAA domain containing 1)
- MAP1B (microtubule associated protein 1B)
- CDC42 (cell division cycle 42)
- LRFN2 (leucine rich repeat and fibronectin type III domain containing 2)
- CASKIN1 (CASK interacting protein 1)
- UBE3B (ubiquitin protein ligase E3B)
- RTN4 (reticulon 4)
- SIGMAR1 (sigma non-opioid intracellular receptor 1)
- KIF3B (kinesin family member 3B)
- CAP1 (cyclase associated actin cytoskeleton regulatory protein 1)
- UBE2M (ubiquitin conjugating enzyme E2 M)
- FXR1 (FMR1 autosomal homolog 1)
- NCDN (neurochondrin)
- FGF7 (fibroblast growth factor 7)
- ZDHHC5 (zinc finger DHHC-type palmitoyltransferase 5)
- WASF3 (WASP family member 3)
- RAC3 (Rac family small GTPase 3)
- PDXP (pyridoxal phosphatase)
- RPLP0 (ribosomal protein lateral stalk subunit P0)
- DOCK10 (dedicator of cytokinesis 10)
- CPLX1 (complexin 1)
- LNX1 (ligand of numb-protein X 1)
- MARK1 (microtubule affinity regulating kinase 1)
- TFRC (transferrin receptor)
- AGAP2 (ArfGAP with GTPase domain, ankyrin repeat and PH domain 2)
- NCKAP1 (NCK associated protein 1)
- GNA13 (G protein subunit alpha 13)
- CARMIL3 (capping protein regulator and myosin 1 linker 3)
- FGF22 (fibroblast growth factor 22)
- PIK3C3 (phosphatidylinositol 3-kinase catalytic subunit type 3)
- CPT1C (carnitine palmitoyltransferase 1C)
- LIMK1 (LIM domain kinase 1)
- PURA (purine rich element binding protein A)
- RAPGEF2 (Rap guanine nucleotide exchange factor 2)

Genes annotated directly: located in, IEA (38):
PRKCG, EPHB2, SCRIB, P2RX5, GPHN, SMCR8, P2RX7, NPAS4, WNT5A, BEGAIN, GRIN2A, P2RX2, CUL3, AP3M1, FRMPD4, DRP2, CYP46A1, NYX, P2RX4, AP2B1, MKLN1, GRK2, SNX14, P2RX1, RASGRF2,
TANC2, ATG5, PSEN1, C1QA, P2RX6, AP2M1, SLC1A1, NPFF, ZNF804A, TRIO, P2RX3, LRRK2, C1QC

Genes annotated directly: is active in, IBA (13):
- DAG1 (dystroglycan 1)
- GABRA1 (gamma-aminobutyric acid type A receptor subunit alpha1)
- GABRA3 (gamma-aminobutyric acid type A receptor subunit alpha3)
- GABRA4 (gamma-aminobutyric acid type A receptor subunit alpha4)
- GABRA5 (gamma-aminobutyric acid type A receptor subunit alpha5)
- GABRA6 (gamma-aminobutyric acid type A receptor subunit alpha6)
- GABRE (gamma-aminobutyric acid type A receptor subunit epsilon)
- GABRG1 (gamma-aminobutyric acid type A receptor subunit gamma1)
- GABRG3 (gamma-aminobutyric acid type A receptor subunit gamma3)
- GIT1 (GIT ArfGAP 1)
- PALM (paralemmin)
- STRN (striatin)
- STRN4 (striatin 4)
